GO term: guanyl-nucleotide exchange factor adaptor activity
Species: Rattus norvegicus
Database: Gene Ontology annotations
Description: The binding activity of a molecule that brings together a guanyl-nucleotide exchange factor and one or more other proteins, permitting them to function in a coordinated way.
Identifier: GO:0005091
Parent terms: is a protein-macromolecule adaptor activity; is a GTPase regulator activity
Aspect: molecular function
Evidence codes: IDA direct assay; IEA electronic annotation; ISO sequence orthology

Genes annotated directly (2):
- Grb2 (growth factor receptor bound protein 2): enables, IDA (part of insulin-like growth factor receptor signaling pathway) PMID:8828504; IEA; ISO
- Tns3 (tensin 3): enables, ISO
